Organism: Homo sapiens
Source: Enrichr library GTEx Aging Signatures 2021
Set type: genes differentially expressed between older and younger samples
Resource: https://gtexportal.org/

Up-regulated or higher (250):
CCDC190, GDA, GPA33, FSTL4, ZSCAN5B, MUC12, SIGLEC8, MS4A2, IGFL2-AS1, SOAT2, SULT1C2, LOC100129774, MOBP, MTND1P23, ARSF, RHD, CILP, GPR12, TBC1D3D, CABCOCO1, SCGB1D2, LOC101929460, CAPNS2, PPIAP39, RPL9P2,
RHOXF2, NEFL, CYP1A1, KIAA2012, ENAM, SCGB2A2, SCML4, IFNG-AS1, MSMB, PIK3C2G, TBX10, GJB7, GFAP, SLN, KY, MTND4P15, LINC02055, OTX1, GXYLT1P4, TNR, PLEKHS1, ANGPTL5, SLITRK4, GABRR1, LBHD2,
CYP2C19, FAM187B2P, ULK4P3, ADAMTS16, HS3ST4, RGS13, RPS17P1, FOLR1, LGALS7B, BRINP1, AQP8, BARX2, KLHDC7A, ITPRID1, ANXA8, SLC9A3, CYP4F60P, KRT1, LINC00996, EPCAM, MUSK, GRIA2, LOC574538, ACE2, NR4A1AS,
ROR1-AS1, FOLH1B, MUC19, CSMD1, PIGR, ANGPT4, SLC34A2, SNTG1, PENK-AS1, LOC107985164, LINC01291, LINC01894, LAMC3, KCNA5, GCNT2P1, AQP10, ICOSLG, AADACP1, CYP3A7, GBP7, GFI1B, BRCC3P1, SUMO4, MBL1P, ADCY8,
HKDC1, AKR1B15, ANAPC1P4, TRIM58, PTCHD4, PPFIA2-AS1, FGA, AKNAD1, PRH2, LINC01124, SLCO1A2, FOLH1, ROPN1B, IL5RA, CPA3, BPIFB2, RN7SL444P, ADGRF5P1, LINC01876, KRT18P37, LINC02829, RPL7AP28, KLRC2, CD70, NSRP1P1,
PSG5, MLC1, ADRA1A, FUT9, MTHFD2P1, KERA, NPIPA5, DUX4L27, FAM106A, TPSD1, CD1E, ANKRD30BL, DUXAP8, GPR15, TLK2P2, TBC1D3L, SCIN, LHFPL3, EXOC3L4, MYB, MMP7, MYLK2, ASXL3, FAM133A, AQP4-AS1,
PARP4P3, BTNL3, SERPINB12, NR2E1, IRS4, CDK15, KRT20, MALRD1, SALL1, RGR, GABRG1, LINC01352, LINC01960, LOC101928932, MYO5BP2, LOC286178, SLC36A2, ERVFRD-1, TOX3, P2RY14, LOC101928834, MUC16, LINC02188, LINC00519, GXYLT1P5,
IP6K3, NDP, RHOXF1-AS1, UPK1A, LOC359819, LGR5, SLC8A3, EYA4, CCDC60, RHEX, LOC100419046, PRSS12, BTLA, DUSP13B, CXCL11, SOX9-AS1, LGI1, CCDC144BP, ABCB5, ADGRG4, AGAP1-IT1, STAC2, STAP1, ADAMTS16-DT, KRTAP5-1,
PDZPH1P, LINC01781, MAS1LP1, SLC6A1-AS1, NUTF2P6, MAS1L, TMPRSS3, P2RX2, JCHAIN, MYH2, FETUB, HNF4G, LOC105378231, LOC101927354, KLRF1, LOC149935, GDF10, FOXP1-AS1, RNU1-123P, FLJ40194, PNLIPRP3, RPL22P19, LRRC26, FABP7, LOC100129066,
BPIFB1, TPSAB1, NAT2, PRSS16, PTH2R, SLC7A3, SCAANT1, SULT1E1, UGT1A10, LOC283731, ALX1, ITIH6, NUPR2, RPL23AP43, CD69, TUBA3E, EIF3KP1, VTCN1, WDR72, HOXA6, CCL15, MOGAT2, ALG1L1P, RHOT1P1, NWD1

Down-regulated or lower (250):
MIR2052HG, PCLAF, GLP1R, LIPF, CCL2, HAMP, APOBEC3B, TKTL1, RPS26, LINC01559, LOC105372440, OR7E136P, FCGR3B, SLC7A11-AS1, RPL18AP9, PRM2, APOL4, FPR2, RRM2, H2BC13, ADIG, LOC105369306, RARRES1, RPS14P1, GPS2P1,
CIBAR1-DT, CELA2B, LOC102724594, MKI67, CLEC4G, SLC22A31, DDX11L9, RXFP2, ASB4, KRT78, CTRB1, C11orf96, GPR3, ERC2, RPL12P8, STAR, RHOXF1, H3C8, HSPD1P10, TRH, PNPLA3, SPINK7, PCK1, PTX3, OR10D1P,
THBS1, LOC101929536, SLC7A11, SOCS3-DT, DMBX1, CPA2, PRSS2, RPL13P12, SYCN, ASTL, LILRA5, SPTA1, C14orf39, CXCL8, RPSAP7, LINC00313, TSHB, SRD5A2, HHATL-AS1, SND1-IT1, MRPL40P1, RNASE2, HSD3B2, NPAP1, SIK1,
SLC6A3, SNORD13P1, LINC00479, CXCL1, TCAM1P, MTDHP4, ALG1L5P, GTF2A1L, CCL7, LMOD2, TDRD1, IL25, LOC100506281, PNLIP, ESM1, CD300E, H2BC9, TRIM71, FCGR3A, HERC2P5, KIF18B, LINC01886, ELANE, OLAH, CYP1D1P,
CTRB2, REG3G, MT1A, MIRLET7A1HG, GRASLND, SDS, SELE, MT1G, CHST13, REG1B, DEFA3, MNX1-AS1, HMGCS2, PSCA, RPL23AP75, RNASE7, GCG, LINC00658, KCNS1, HISLA, DIP2A-IT1, BHLHA9, TREML3P, FPR1, ANGPTL4,
RPLP1P3, CCKBR, CHAC1, LGALS7, LOC400622, KLK5, CLPS, B3GNT3, CA4, IDO1, LGALS12, GSTT4, STON1-GTF2A1L, GSTM1, S100P, KREMEN2, REG1A, MMP1, SERPIND1, LINC00449, MYBL2, GSTT3P, NNAT, KIF20A, RBPJL,
LRRC15, DMRTB1, CELA3B, LINC01356, MCEMP1, MDGA2, GATA4, SLC25A41, SNRPF-DT, SOCS3, GP2, LOC728877, LINC01783, FAM111B, PLA2G1B, OTC, PPP1R2B, LINC02800, SMKR1, RNU6-476P, FCN1, RPL7P24, CALCA, C2CD4A, DCAF12L1,
BHMT, DENND6A-DT, PI15, SNORD83A, CDC25C, HOXB8, KRT74, LINC00707, TEX13D, PHYHIP, SLC12A3, ADAMTS4, CHRDL2, REG3A, PRL, DLGAP5, EGR4, LIPN, MT1JP, PRSS1, LYPD2, GCKR, CCR3, ADGRG7, MT1M,
TTK, AQP9, KLF17, RN7SL356P, MMP3, CD177, RPS26P31, SOHLH2, LINC01303, CNTNAP1, FCAR, CSF3, KLF14, PRDM12, ULBP1, LINC00592, FCGR1A, CHI3L1, LINC01449, NGF-AS1, NLRP14, CPB1, PLA2G2A, WFDC10B, LOC100422398,
CPXM1, UGT3A2, ZFP57, CYP17A1, KLK8, TREML2, SMYD1, CT70, TMEM278, RPSAP49, CENPA, ECEL1, LINC02015, LOC105372990, LDC1P, LGI2, CTAG2, PRM1, TBX20, GJD3, LINC02323, FAM25A, SEPTIN7P10, FAM86B2, C4B

Set: GTEx Esophagus 20-29 vs 30-39
